Curated Gene Ontology annotations of one organism
Evidence codes: ISS sequence or structural similarity

DNA damage response (biological process, GO:0006974)
- tp53 (Cellular tumor antigen p53): involved in, ISS

apoptotic process (biological process, GO:0006915)
- ERCC2 (General transcription and DNA repair factor IIH helicase subunit XPD): involved in, ISS

mesenchyme migration (biological process, GO:0090131)
- M4A595 (ACTC protein): involved in, ISS

positive regulation of gene expression (biological process, GO:0010628)
- M4A595: involved in, ISS (has input UniProtKB:E1C3A6)

positive regulation of transcription by RNA polymerase II (biological process, GO:0045944)
- tp53: involved in, ISS

protein sumoylation (biological process, GO:0016925)
- M3ZVS7 (Small ubiquitin-related modifier): involved in, ISS

response to antibiotic (biological process, GO:0046677)
- M4A1I8 (Histidine kinase/HSP90-like ATPase domain-containing protein): involved in, ISS

response to cold (biological process, GO:0009409)
- M4A1I8: involved in, ISS

response to estrogen (biological process, GO:0043627)
- M4ASC2 (Histidine kinase/HSP90-like ATPase domain-containing protein): involved in, ISS (occurs in liver)

response to heat (biological process, GO:0009408)
- M4A1I8: involved in, ISS

response to light stimulus (biological process, GO:0009416)
- M4AQC0 (Guanine nucleotide binding protein (G protein), alpha transducing activity polypeptide 1): involved in, ISS (part of pinealocyte; part of pineal body)

skeletal muscle satellite cell migration (biological process, GO:1902766)
- M4AY69 (Ras homolog family member C): involved in, ISS
- M4AR32 (Ras homolog family member A): involved in, ISS
- M3ZQH8 (Ras homolog family member C): involved in, ISS

transcription-coupled nucleotide-excision repair (biological process, GO:0006283)
- ERCC2: involved in, ISS

wound healing, spreading of cells (biological process, GO:0044319)
- M4AY69: involved in, ISS
- M4AR32: involved in, ISS
- M3ZQH8: involved in, ISS

apical plasma membrane (cellular component, GO:0016324)
- M4AEW9 (H(+)-transporting two-sector ATPase): located in, ISS
- M4A6J1 (H(+)-transporting two-sector ATPase): located in, ISS

cell body (cellular component, GO:0044297)
- M4A595: located in, ISS (part of mesenchymal stem cell)

cytoplasm (cellular component, GO:0005737)
- tp53: located in, ISS
- M4ASC2: located in, ISS (part of liver)
- M4A1I8: located in, ISS
- rps15 (Small ribosomal subunit protein uS19): located in, ISS
- M4A595: located in, ISS (part of mesenchymal stem cell)
- M4AS76 (Eukaryotic translation initiation factor 2 subunit 1): located in, ISS

cytoskeleton (cellular component, GO:0005856)
- M4AM81 (Beta-actin): located in, ISS

dense body (cellular component, GO:0097433)
- M4AM81: located in, ISS

filopodium (cellular component, GO:0030175)
- M4A595: located in, ISS (part of mesenchymal stem cell)

focal adhesion (cellular component, GO:0005925)
- M4AM81: located in, ISS

lamellipodium (cellular component, GO:0030027)
- M4A595: located in, ISS (part of mesenchymal stem cell)

membrane (cellular component, GO:0016020)
- M4AQC0: located in, ISS (part of pinealocyte; part of pineal body)

mitochondrion (cellular component, GO:0005739)
- tp53: located in, ISS

nucleus (cellular component, GO:0005634)
- tp53: located in, ISS
- M4ASC2: located in, ISS (part of liver)
- M4A1I8: located in, ISS

plasma membrane (cellular component, GO:0005886)
- M4AM81: located in, ISS

5'-3' DNA helicase activity (molecular function, GO:0043139)
- ERCC2: enables, ISS

calcium ion binding (molecular function, GO:0005509)
- M4AKK8 (Troponin C, slow skeletal and cardiac muscles): enables, ISS

molecular condensate scaffold activity (molecular function, GO:0140693)
- tp53: enables, ISS

promoter-specific chromatin binding (molecular function, GO:1990841)
- tp53: enables, ISS

transcription corepressor activity (molecular function, GO:0003714)
- M3ZF71 (Histone deacetylase): enables, ISS

Organism: Xiphophorus maculatus
